METTL2A (Homo sapiens): relations recorded in curated interaction databases

METTL2A interacts with CCNF (BioGRID) [PMID 36114006]; CFTR (IntAct) [PMID 35156780]; CPNE7 (IntAct/BioGRID) [PMID 28514442, 33961781]; ELAVL1 (BioGRID) [PMID 19322201]; ID4 (IntAct/BioGRID) [PMID 28514442, 33961781]; MAPK6 (IntAct/BioGRID) [PMID 21900206]; MCCC1 (IntAct/BioGRID) [PMID 28514442, 33961781]; METTL2B (IntAct/BioGRID) [PMID 28514442]; MTIF2 (IntAct/BioGRID) [PMID 28514442, 33961781]; NDUFAF5 (IntAct/BioGRID) [PMID 28514442]; NDUFAF7 (IntAct/BioGRID) [PMID 28514442, 33961781]; NDUFS1 (IntAct/BioGRID) [PMID 28514442]; NDUFS6 (IntAct/BioGRID) [PMID 28514442, 33961781]; PREPL (BioGRID) [PMID 33961781]; PSEN1 (HPRD) [PMID 11738826]; PSEN2 (HPRD) [PMID 11738826]; RRBP1 (IntAct/BioGRID) [PMID 30021884]; SHMT2 (BioGRID) [PMID 22658674]; TOP3A (IntAct/BioGRID) [PMID 28514442, 33961781]; UBR2 (IntAct/BioGRID) [PMID 28514442]; UBR4 (IntAct/BioGRID) [PMID 28514442, 33961781]; ZRANB1 (BioGRID) [PMID 35944360].